Organism: Drosophila melanogaster
Source: Gene Ontology annotations
Aspect: molecular function
Evidence codes: IDA direct assay; IEA electronic annotation

Genes annotated directly (1):
- Iyd: enables, IDA PMID:27643701; IDA PMID:38748578; IEA

GO term: iodotyrosine deiodinase activity
Catalyzes the reaction: 2 iodide + L-tyrosine + 2 NADP+ = 3,5-diiodo-L-tyrosine + H+ + 2 NADPH. Note that this activity has only been demonstrated in the direction of 3-deiodination. 3-bromo-L-tyrosine and 3-chloro-L-tyrosine can also be used as substrates.
Identifier: GO:0140616
Parent terms: is a oxidoreductase activity, acting on X-H and Y-H to form an X-Y bond
